Organism: Homo sapiens
Source: Harmonizome dataset Biocarta Pathways
Set type: pathway
Association: protein-pathway associations from curated pathways
Measurement: association by literature curation

Genes (34):
AGT AGTR1 ATF2 BCAR1 BORCS8-MEF2B CAMK2B CRKL EGFR ELK1 FOS GNAQ GRB2 HRAS JUN MAP2K1 MAP2K2 MAP2K4 MAP3K1 MAPK1 MAPK3 MAPK8 MEF2A MEF2C MEF2D PAK1
PLCG1 PRKCA PRKCB PTK2B RAC1 RAF1 SHC1 SOS1 SRC

Set: angiotensin ii mediated activation of jnk pathway via pyk2 dependent signaling
Link: http://cgap.nci.nih.gov/Pathways/BioCarta/h_At1rPathway
